Organism: Homo sapiens
Source: DrugCentral

Targets (6):
- ESR1 (estrogen receptor 1): pKi 7.495; nuclear hormone receptor
- CYP2D6 (cytochrome P450 family 2 subfamily D member 6 (gene/pseudogene)): pIC50 5.033; enzyme
- ADORA3 (adenosine A3 receptor): pKi 5.327; gpcr
- CYP2C19 (cytochrome P450 family 2 subfamily C member 19): pIC50 7.319; enzyme
- AR (androgen receptor): agonist; mechanism of action; nuclear hormone receptor
- CYP2C9 (cytochrome P450 family 2 subfamily C member 9): pIC50 5.948; enzyme

Compound: stanozolol
